Gene set: Ephrin receptor ligand binding domain
Species: Homo sapiens
Database: Harmonizome dataset InterPro Predicted Protein Domain Annotations
Link: https://www.ebi.ac.uk/interpro/entry/IPR001090
Set type: protein domain
Association: protein-protein domain associations by sequence similarity to domain signatures
Measurement: association by computational motif search

Genes (14):
EPHA1, EPHA10, EPHA2, EPHA3, EPHA4, EPHA5, EPHA6, EPHA7, EPHA8, EPHB1, EPHB2, EPHB3, EPHB4, EPHB6
